TG(24:1(15Z)/18:2(9Z,12Z)/24:1(15Z))
Homo sapiens, Harmonizome dataset HMDB Metabolites of Enzymes

Link: http://www.hmdb.ca/metabolites/HMDB52157
Set type: metabolite
Association: protein-metabolite associations by manual literature curation
Measurement: association by literature curation

Genes (34):
- CETP (cholesteryl ester transfer protein)
- LIPE (lipase E, hormone sensitive type)
- APOE (apolipoprotein E)
- MGLL (monoglyceride lipase)
- P4HB (prolyl 4-hydroxylase subunit beta)
- APOB (apolipoprotein B)
- PNLIP (pancreatic lipase)
- LIPG (lipase G, endothelial type)
- PNLIPRP2 (pancreatic lipase related protein 2 (gene/pseudogene))
- PNPLA3 (patatin like domain 3, 1-acylglycerol-3-phosphate O-acyltransferase)
- CPT2 (carnitine palmitoyltransferase 2)
- SLC27A1 (solute carrier family 27 member 1)
- MOGAT3 (monoacylglycerol O-acyltransferase 3)
- LPL (lipoprotein lipase)
- MTTP (microsomal triglyceride transfer protein)
- PNLIPRP1 (pancreatic lipase related protein 1)
- LIPF (lipase F, gastric type)
- PLB1 (phospholipase B1)
- CPT1B (carnitine palmitoyltransferase 1B)
- CEL (carboxyl ester lipase)
- CD36 (CD36 molecule (CD36 blood group))
- APOA4 (apolipoprotein A4)
- APOA1 (apolipoprotein A1)
- CPT1A (carnitine palmitoyltransferase 1A)
- PNPLA4 (patatin like domain 4, phospholipase and triacylglycerol lipase)
- MOGAT1 (monoacylglycerol O-acyltransferase 1)
- CES1 (carboxylesterase 1)
- APOC3 (apolipoprotein C3)
- MOGAT2 (monoacylglycerol O-acyltransferase 2)
- DGAT1 (diacylglycerol O-acyltransferase 1)
- DGAT2 (diacylglycerol O-acyltransferase 2)
- LIPA (lipase A, lysosomal acid type)
- LIPC (lipase C, hepatic type)
- APOA5 (apolipoprotein A5)
